axoneme
Homo sapiens, miEAA, miRPathDB GO Cellular component mature

microRNAs (2):
- hsa-miR-133b
- hsa-miR-671-3p
